folic acid transport
Bos taurus, Gene Ontology annotations

The directed movement of folic acid (pteroylglutamic acid) into, out of or within a cell, or between cells, by means of some agent such as a transporter or pore. Folic acid is widely distributed as a member of the vitamin B complex and is essential for the synthesis of purine and pyrimidines.

Identifier: GO:0015884
Synonyms: folate transport; vitamin B9 transport; vitamin M transport
Parent terms: is a dicarboxylic acid transport; is a vitamin transport; is a modified amino acid transport
Child terms with annotated genes: folate transmembrane transport (4)
Aspect: biological process
Evidence codes: IBA biological aspect of ancestor; IEA electronic annotation; IMP mutant phenotype; ISS sequence or structural similarity

Genes annotated directly (3):
- FOLR1 (folate receptor alpha): involved in, ISS; IBA
- SLC19A1 (solute carrier family 19 member 1): involved in, IMP (occurs in retinal pigment epithelial cell) PMID:10787414; IEA
- SLC46A1 (solute carrier family 46 member 1): involved in, ISS; IEA

Further genes annotated to more specific terms (2):
- ABCC5 (ATP binding cassette subfamily C member 5)
- LRP2 (LDL receptor related protein 2)
